Phenotype: Palate telangiectasia
Species: Homo sapiens
Database: Human Phenotype Ontology gene annotations
Description: The presence of small (ca. 0.5-1.0 mm) dilated blood vessels near the surface of the mucous membranes of the palate.
Identifier: HP:0002707
Synonyms: Palatal angioectasia; Palatal telangiectasia; Palate telangiectases; Palate teleangiectases; Telangiectasia of the roof of the mouth
Parent terms: is a Abnormal palate morphology; is a Oral cavity telangiectasia

Genes with this phenotype in their diseases (2):
- ACVRL1 (activin A receptor like type 1): telangiectasia, hereditary hemorrhagic, type 2 (OMIM:600376)
- ENG (endoglin): telangiectasia, hereditary hemorrhagic, type 1 (OMIM:187300)
